GO term: regulation of post-translational protein modification
Species: Homo sapiens
Database: Gene Ontology annotations
Description: Any process that modulates the frequency, rate or extent of post-translational protein modification.
Identifier: GO:1901873
Synonyms: regulation of post-translational amino acid modification; regulation of post-translational modification; regulation of posttranslational amino acid modification; regulation of posttranslational modification; regulation of posttranslational protein modification; regulation of PTM
Parent terms: is a regulation of protein modification process
Regulates: regulates post-translational protein modification
Child terms with annotated genes: negative regulation of post-translational protein modification (81); positive regulation of post-translational protein modification (118); regulation of protein modification by small protein conjugation or removal (211)
Aspect: biological process
Evidence codes: IMP mutant phenotype

Genes annotated directly (2):
- GOLGA2 (golgin A2): acts upstream of, IMP PMID:22735382
- ABCA2 (ATP binding cassette subfamily A member 2): acts upstream of, IMP (has input NCSTN) PMID:22086926

Shown not to apply (1):
- PPIB (peptidylprolyl isomerase B): involved in, IMP PMID:20089953

Further genes annotated to more specific terms (214):
ABL1, ADGRB1, AKT1, AMER1, ANGPT1, ARNT, ARRDC3, ARRDC4, AXIN1, BAG2, BAG5, BCL10, BEX1, BEX2, BEX3, BEX4, BIRC2, BIRC3, BIRC7, BIRC8, BMI1, CAMLG, CAPN3, CAV1, CDC14B,
CDC20, CDK1, CDK5RAP3, CDKN2A, CENPS, CENPX, CEP63, CEP78, CHP1, COMMD1, COPS2, COPS3, COPS4, COPS5, COPS6, COPS7A, COPS7B, COPS8, COPS9, CRTAP, CRY1, CTNNB1, CUL3, DAXX, DCUN1D1,
DCUN1D2, DCUN1D3, DCUN1D4, DCUN1D5, DDX3X, DERL1, DNAJA1, DNAJA3, DNAJB2, DTX3L, EGR1, EPAS1, FAM107A, FAM170A, FANCI, FANCM, FBXO33, FBXO4, FBXO5, FBXW7, FLCN, FOXF2, FSCB, FZR1, GABARAP,
GNL3, GNL3L, GPS1, GPS2, GSK3A, GSK3B, GTPBP4, HAMP, HDAC3, HDAC4, HDAC8, HIF1A, HSP90AA1, HSP90AB1, HSP90AB3P, HSPA1A, HSPA1B, HSPA5, HSPBP1, HUWE1, INAVA, IP6K2, ISG15, ITCH, IVNS1ABP,
KCTD10, KDM1A, KLHL40, LAPTM5, LRRK2, MAD2L1, MAD2L2, MAGEA2, MAGEC2, MALT1, MAPK9, MARCHF6-DT, MARCHF7, MINAR1, MIR101-1, MIR138-1, MTA1, MTBP, MUL1, MYCBP2, N4BP1, NDFIP1, NDFIP2, NOD2, NOP53,
NSMCE3, NXN, OGT, OTUD4, P3H1, PARK7, PARP10, PAXIP1, PDCD6, PEF1, PER2, PHF23, PIAS1, PIAS3, PIAS4, PINK1, PINX1, PLAA, PPIA, PRICKLE1, PRKCE, PRKCG, PRKN, PRMT3, PSMD10,
PTPN22, PTTG1IP, RASD2, RASSF1, RBX1, RELA, RIPK2, RPS2, RPS3, RWDD3, SAE1, SASH1, SENP2, SEPTIN4, SH3RF2, SIAH2, SIRT7, SPHK1, SPOPL, SPRTN, SPRY2, SPSB4, SQSTM1, STK33, STUB1,
SVBP, TAF1, TANK, TBC1D7, TCF25, TGFBR1, TNFAIP3, TNIP1, TOLLIP, TRAF6, TRIB3, TRIM21, TRIM44, TSPO, TSPYL5, TTC36, U2AF2, UBA2, UBB, UBE2C, UBE2D1, UBE2L3, UBE2N, UBE2S, UBE2V1,
UBE2V2, UBE3A, UBQLN1, UBXN1, UFL1, USP4, USP44, VCP, VPS28, WASHC1, WFS1, WNK1, XIAP, ZC3H12A
